spliceosomal snRNP complex
Homo sapiens, miEAA, miRPathDB GO Cellular component mature

microRNAs (3):
hsa-miR-193b-3p, hsa-miR-615-3p, hsa-miR-92a-3p
